Short Rib-Polydactyly Syndrome
Homo sapiens, Comparative Toxicogenomics Database

Identifier: MESH:D012779

Marker or mechanism genes (13):
- CEP120 (centrosomal protein 120): OMIM 616300
- DYNC2H1 (dynein cytoplasmic 2 heavy chain 1): PMID 22499340
- DYNC2I1 (dynein 2 intermediate chain 1): OMIM 615503
- DYNC2I2 (dynein 2 intermediate chain 2): OMIM 615633
- DYNC2LI1 (dynein cytoplasmic 2 light intermediate chain 1): OMIM 617088
- DYNLT2B (dynein light chain Tctex-type 2B): OMIM 617405
- IFT140 (intraflagellar transport 140): OMIM 266920
- IFT172 (intraflagellar transport 172): OMIM 615630
- IFT52 (intraflagellar transport 52): OMIM 617102
- KIAA0586 (KIAA0586): OMIM 616546
- NEK1 (NIMA related kinase 1): PMID 21211617, 22482978, 22499340
- TTC21B (tetratricopeptide repeat domain 21B): OMIM 613819
- WDR35 (WD repeat domain 35): OMIM 614091
